kaempferol
Homo sapiens, DSigDB

Evidence: Therapeutic Target Database

Inhibitor (8):
AKR1B1, ALOX15, ALOX15B, ALOX5, AR, CYP1B1, GLO1, HSD17B1
